Organism: Homo sapiens
Source: miEAA, NPInter precursor

microRNAs (2):
hsa-mir-206 hsa-mir-320a

microRNA set: SMC1A
